Compound: PD086117
Species: Homo sapiens
Database: Probes & Drugs

Targets (56):
- PRKG2 (protein kinase cGMP-dependent 2): biochemical pActivity 5.8
- SRMS (src-related kinase lacking C-terminal regulatory tyrosine and N-terminal myristylation sites): biochemical pActivity 5.8
- BTK (Bruton tyrosine kinase): biochemical pActivity 6.2
- FRK (fyn related Src family tyrosine kinase): biochemical pActivity 5.7
- PRKD3 (protein kinase D3): biochemical pActivity 5.7
- RPS6KA5 (ribosomal protein S6 kinase A5): biochemical pActivity 6.12
- MAPKAPK5 (MAPK activated protein kinase 5): biochemical pActivity 6.0
- PRKX (protein kinase cAMP-dependent X-linked catalytic subunit): biochemical pActivity 6.22
- FES (FES proto-oncogene, tyrosine kinase): biochemical pActivity 6.0
- ROCK2 (Rho associated coiled-coil containing protein kinase 2): biochemical pActivity 6.0
- PIM3 (Pim-3 proto-oncogene, serine/threonine kinase): biochemical pActivity 7.93
- HIPK2 (homeodomain interacting protein kinase 2): biochemical pActivity 6.7
- ROCK1 (Rho associated coiled-coil containing protein kinase 1): biochemical pActivity 5.4
- MAP4K4 (mitogen-activated protein kinase kinase kinase kinase 4): biochemical pActivity 6.1
- SRPK1 (SRSF protein kinase 1): biochemical pActivity 5.2
- ALK (ALK receptor tyrosine kinase): biochemical pActivity 5.9
- PBK (PDZ binding kinase): biochemical pActivity 6.5
- RET (ret proto-oncogene): biochemical pActivity 5.9
- DAPK3 (death associated protein kinase 3): biochemical pActivity 6.8
- TYRO3 (TYRO3 protein tyrosine kinase): biochemical pActivity 6.0
- CDK2 (cyclin dependent kinase 2): biochemical pActivity 5.3
- PRKG1 (protein kinase cGMP-dependent 1): biochemical pActivity 5.9
- GSK3B (glycogen synthase kinase 3 beta): biochemical pActivity 5.4
- CLK2 (CDC like kinase 2): biochemical pActivity 6.0
- CAMK2D (calcium/calmodulin dependent protein kinase II delta): biochemical pActivity 5.3
- TAOK1 (TAO kinase 1): biochemical pActivity 5.7
- CAMK2G (calcium/calmodulin dependent protein kinase II gamma): biochemical pActivity 5.4
- CSNK1D (casein kinase 1 delta): biochemical pActivity 5.6
- PHKG2 (phosphorylase kinase catalytic subunit gamma 2): biochemical pActivity 5.5
- HIPK4 (homeodomain interacting protein kinase 4): biochemical pActivity 5.3
- AXL (AXL receptor tyrosine kinase): biochemical pActivity 6.0
- SYK (spleen associated tyrosine kinase): biochemical pActivity 6.48
- PIM1 (Pim-1 proto-oncogene, serine/threonine kinase): biochemical pActivity 6.9
- CDK1 (cyclin dependent kinase 1): biochemical pActivity 5.1
- PIM2 (Pim-2 proto-oncogene, serine/threonine kinase): biochemical pActivity 6.8
- MATK (megakaryocyte-associated tyrosine kinase): biochemical pActivity 5.7
- GSK3A (glycogen synthase kinase 3 alpha): biochemical pActivity 6.0
- CLK4 (CDC like kinase 4): biochemical pActivity 7.02
- RPS6KB1 (ribosomal protein S6 kinase B1): biochemical pActivity 6.1
- IGF1R (insulin like growth factor 1 receptor): biochemical pActivity 6.0
- MKNK2 (MAPK interacting serine/threonine kinase 2): biochemical pActivity 5.2
- PRKD2 (protein kinase D2): biochemical pActivity 5.5
- IKBKB (inhibitor of nuclear factor kappa B kinase subunit beta): biochemical pActivity 5.6
- CDC7 (cell division cycle 7): biochemical pActivity 6.9
- DYRK3 (dual specificity tyrosine phosphorylation regulated kinase 3): biochemical pActivity 6.0
- STK17A (serine/threonine kinase 17a): biochemical pActivity 6.3
- NTRK3 (neurotrophic receptor tyrosine kinase 3): biochemical pActivity 6.09
- TSSK2 (testis specific serine kinase 2): biochemical pActivity 5.9
- CDC42BPA (CDC42 binding protein kinase alpha): biochemical pActivity 5.3
- DYRK1A (dual specificity tyrosine phosphorylation regulated kinase 1A): biochemical pActivity 7.0
- CSNK2A1 (casein kinase 2 alpha 1): biochemical pActivity 6.9
- PLK3 (polo like kinase 3): biochemical pActivity 5.1
- CAMK2B (calcium/calmodulin dependent protein kinase II beta): biochemical pActivity 5.1
- PKN2 (protein kinase N2): biochemical pActivity 5.8
- AURKA (aurora kinase A): biochemical pActivity 5.8
- ROS1 (ROS proto-oncogene 1, receptor tyrosine kinase): biochemical pActivity 5.9
